Organism: Homo sapiens
Source: Harmonizome dataset PFOCR Pathway Figure Associations 2023
Set type: pathway

Genes (19):
- TLR2 (toll like receptor 2)
- TRAF3 (TNF receptor associated factor 3)
- TLR3 (toll like receptor 3)
- TLR9 (toll like receptor 9)
- IRF3 (interferon regulatory factor 3)
- TIRAP (TIR domain containing adaptor protein)
- IRAK1 (interleukin 1 receptor associated kinase 1)
- TLR1 (toll like receptor 1)
- CD14 (CD14 molecule)
- TBK1 (TANK binding kinase 1)
- TLR7 (toll like receptor 7)
- IRAK2 (interleukin 1 receptor associated kinase 2)
- TLR4 (toll like receptor 4)
- TRAF6 (TNF receptor associated factor 6)
- TLR6 (toll like receptor 6)
- TLR5 (toll like receptor 5)
- IRAK4 (interleukin 1 receptor associated kinase 4)
- IRF7 (interferon regulatory factor 7)
- MYD88 (MYD88 innate immune signal transduction adaptor)

Set: PMC2922045__F1
TLR AGONISTS: Are They Good Adjuvants? (Pathway Figure Optical Character Recognition, )
Study: PMC2922045
Link: https://pfocr.wikipathways.org/figures/PMC2922045__F1.html
